Gene list: regulation of jun kinase activity
Species: Homo sapiens
Database: Harmonizome dataset GO Biological Process Annotations 2015
Description: Any process that modulates the frequency, rate or extent of JUN kinase activity. (Gene Ontology, GO_0043506)
Link: http://amigo.geneontology.org/amigo/term/GO:0043506
Set type: biological process

Genes (76):
TNFRSF11A, TP73, MAGI3, PDCD4, MAP2K7, SASH1, ZNF675, MAP3K21, PTK2B, TNXB, MAPK8IP3, MAP4K2, TRAF6, PKN1, HIPK3, DVL3, MAP3K5, DNAJA1, MAP4K1, MAP3K1, FZD4, DVL2, IL1RN, MAPK8IP1, MAP3K9,
MAP3K6, SFRP1, CCL19, MUL1, PAK1, FZD5, MDFI, MAP3K2, FZD8, AIDA, HACD3, EPHA4, MAP3K11, PPEF2, TRAF2, VANGL2, MAP3K4, MAP3K7, TLR6, MDFIC, DUSP19, GSTP1, TLR9, RIPK1, BIRC7,
TNF, ERCC6, WNT7B, DBNL, DAXX, DAB2, SYK, DAB2IP, DUSP10, MAP3K20, MAP4K5, GAB1, EDN1, AXIN1, SPAG9, TAOK3, SFRP2, SERPINB3, ZEB2, WNT5A, TNFSF11, MAP2K4, MAP3K10, FZD10, FCER1A,
SFRP5
